Organism: Homo sapiens
Source: Human Phenotype Ontology gene annotations

Genes with this phenotype in their diseases (3):
- CANT1 (calcium activated nucleotidase 1): Desbuquois dysplasia 1 (OMIM:251450)
- AEBP1 (AE binding protein 1): Classical-like Ehlers-Danlos syndrome type 2 (ORPHA:536532, occasional)
- POR (cytochrome p450 oxidoreductase): Congenital adrenal hyperplasia due to cytochrome P450 oxidoreductase deficiency (ORPHA:95699, occasional)

Phenotype: Radioulnar dislocation
A dislocation is a separation of the radius and ulna bones where they normally meet. The radioulnar joints are two locations, proximal and distal, in which the radius and ulna articulate in the forearm. Both can dislocate.
Identifier: HP:0006439
Synonyms: Dislocated radioulnar joints
Parent terms: is a Abnormality of the radioulnar joints
